# 4-tert-octylphenol

Organism: Homo sapiens
Source: Harmonizome dataset CTD Gene-Chemical Interactions
Set type: chemical
Association: gene-chemical associations by manual literature curation
Measurement: association by literature curation

An alkylbenzene that has formula C14H22O. (Chemical Entities of Biological Interest Ontology, CHEBI_34445)

Genes (28):
AR, C3, CCND1, CDH2, CREB1, CTSB, CTSD, CYP11A1, CYP1A1, CYP2C19, CYP2C9, DNMT3A, DNMT3B, DNMT3L, ESR1, ESR2, GH1, GJA1, LHB, NCOA1, NCOA2, OCLN, OXTR, PTGFR, RXRB,
S100G, TGFB2, VEGFA

Link: http://ctdbase.org/detail.go?type=chem&acc=C105260
